mycosis fungoides
Homo sapiens, Alliance of Genome Resources disease annotations

A chronic, malignant T-cell lymphoma of the skin. In the late stages, the LYMPH NODES and viscera are affected.

Identifier: DOID:8691
Synonyms: MF; mycosis fungoides lymphoma
Parent terms: is a primary cutaneous T-cell non-Hodgkin lymphoma
Evidence codes: IAGP association of genotype and phenotype; IEP expression pattern

Associated genes (4):
- CLU (clusterin): marker, IEP PMID:23702390
- HIF1A (hypoxia inducible factor 1 subunit alpha): marker, IEP PMID:24127318
- HLA-DQB1 (major histocompatibility complex, class II, DQ beta 1): implicated, IAGP PMID:15761416
- SOD2 (superoxide dismutase 2): marker, IEP PMID:20833513
